# mRNA 5'-cap (guanine-N7-)-methyltransferase activity

Organism: Gallus gallus
Source: Gene Ontology annotations
Aspect: molecular function
Evidence codes: IEA electronic annotation

Catalysis of the reaction: S-adenosyl-L-methionine + G(5')pppR-RNA = S-adenosyl-L-homocysteine + m7G(5')pppR-RNA. m7G(5')pppR-RNA is mRNA containing an N7-methylguanine cap; R may be guanosine or adenosine.

Genes annotated directly (1):
- RNMT (RNA guanine-7 methyltransferase): enables, IEA

Identifier: GO:0004482
Parent terms: is a N-methyltransferase activity; is a mRNA methyltransferase activity
